Activated T cell, Spleen
Mus musculus, CellMarker 2.0

Cell Ontology: CL:0000084
Papers: Sulfate oligosaccharide of Gracilaria lemaneiformis modulates type 1 immunity by restraining T cell activation. Carbohydrate polymers 2022 (PMID 35450639)
Tissue: Spleen
Condition: normal

Marker genes (4):
- Cd40lg (CD40 ligand): review (PMID 35450639)
- Icos (inducible T cell co-stimulator): review (PMID 35450639)
- PD1: review (PMID 35450639)
- Tfrc (transferrin receptor): reported as CD71; review (PMID 35450639)
